chromosome organization involved in meiotic cell cycle
Saccharomyces cerevisiae S288C, Gene Ontology annotations

A process of chromosome organization that is involved in a meiotic cell cycle.

Identifier: GO:0070192
Synonyms: chromosome organisation involved in meiosis; meiotic chromosome organization
Parent terms: is a chromosome organization; is a meiotic cell cycle process
Child terms with annotated genes: homologous chromosome pairing at meiosis (28); synaptonemal complex assembly (18); meiotic chromosome condensation (2); meiotic telomere clustering (5); meiotic sister chromatid segregation (9)
Aspect: biological process
Evidence codes: IBA biological aspect of ancestor

Genes annotated directly (3):
- DMC1 (recombinase DMC1): involved in, IBA
- RAD50 (MRX complex DNA-binding subunit): involved in, IBA
- RAD51 (recombinase RAD51): involved in, IBA

Further genes annotated to more specific terms (37):
MSH5, CSM1, IML3, MND1, CSM4, NDJ1, AMA1, SGO1, IRC15, YCS4, SPO22, REC8, SET1, ZIP2, MMS22, GMC2, KIP3, HOP1, MPS3, ZIP1, HOP2, MPS2, HED1, IPL1, RDH54,
CST9, RED1, HFM1, SPO11, CIN8, SMC3, YCG1, SPO16, SCP160, ECM11, CDC28, PDS5
